Set: chronic myelogenous leukemia progenitor cell
Species: Homo sapiens
Database: Harmonizome dataset TISSUES Text-mining Tissue Protein Expression Evidence Scores
Description: A leukemic stem cell. (BRENDA Tissue and Enzyme Source Ontology, BTO_0005322)
Set type: tissue
Association: protein-tissue associations from automated text-mining of biomedical literature
Measurement: association by text-mining

Genes (13):
- DOK1 (docking protein 1)
- INPPL1 (inositol polyphosphate phosphatase like 1)
- PYCR1 (pyrroline-5-carboxylate reductase 1)
- EVPL (envoplakin)
- PIDD1 (p53-induced death domain protein 1)
- MAPK1 (mitogen-activated protein kinase 1)
- SRC (SRC proto-oncogene, non-receptor tyrosine kinase)
- PRTN3 (proteinase 3)
- IL3 (interleukin 3)
- CD34 (CD34 molecule)
- INPP5D (inositol polyphosphate-5-phosphatase D)
- ELANE (elastase, neutrophil expressed)
- HLA-A (major histocompatibility complex, class I, A)
